Azatadine H1-Antihistamine Action
Rattus norvegicus, SMPDB, Enrichment Map gene sets

Identifier: SMP0059865
Note: members projected from human orthologs

Genes (7):
Gnaq, Gnb1, Hrh1, Itpr1, Nfkb1, Plcb1, Prkcb
